# SNRK family kinases (SNRK)

Organism: Homo sapiens
Source: HGNC gene groups

Members (1):
- SNRK (SNF related kinase)

Identifier: HGNC group 3545
Parent terms: subgroup of CAMK-like family
